Organism: Homo sapiens
Source: DisGeNET, curated associations
Class: Disease or Syndrome

Associated genes (6):
- SLC17A9 (solute carrier family 17 member 9): score 0.51; GENOMICS_ENGLAND, ORPHANET; 2 papers
- MVK (mevalonate kinase): score 0.37; ORPHANET; 2 papers
- SSH1 (slingshot protein phosphatase 1): score 0.33; GENOMICS_ENGLAND; 1 papers
- SART3 (spliceosome associated factor 3, U4/U6 recycling protein): score 0.32; GENOMICS_ENGLAND; 1 papers
- MVD (mevalonate diphosphate decarboxylase): score 0.31; ORPHANET; 1 papers
- FDPS (farnesyl diphosphate synthase): score 0.30; ORPHANET; 1 papers

Disease: Porokeratosis, Disseminated Superficial Actinic
UMLS: C0265970
